cholecystolithiasis
Homo sapiens, Harmonizome dataset DISEASES Text-mining Gene-Disease Association Evidence Scores

Set type: disease
Association: gene-disease associations from automated text-mining of biomedical literature
Measurement: association by text-mining

Genes (50):
- ELOVL6 (ELOVL fatty acid elongase 6)
- STK10 (serine/threonine kinase 10)
- GPR35 (G protein-coupled receptor 35)
- UVRAG (UV radiation resistance associated)
- CCK (cholecystokinin)
- DKKL1 (dickkopf like acrosomal protein 1)
- PGRMC1 (progesterone receptor membrane component 1)
- SSTR4 (somatostatin receptor 4)
- CTSC (cathepsin C)
- SEC23B (SEC23 homolog B, COPII component)
- NOCT (nocturnin)
- CHRM3 (cholinergic receptor muscarinic 3)
- SSTR1 (somatostatin receptor 1)
- PSCA (prostate stem cell antigen)
- SSTR5 (somatostatin receptor 5)
- CEACAM6 (CEA cell adhesion molecule 6)
- CEACAM1 (CEA cell adhesion molecule 1)
- PPY (pancreatic polypeptide)
- SST (somatostatin)
- PGM1 (phosphoglucomutase 1)
- SAA2 (serum amyloid A2)
- FBN2 (fibrillin 2)
- GUSB (glucuronidase beta)
- ARHGEF1 (Rho guanine nucleotide exchange factor 1)
- ASXL1 (ASXL transcriptional regulator 1)
- PNLIP (pancreatic lipase)
- IL6 (interleukin 6)
- SSTR2 (somatostatin receptor 2)
- SERPINC1 (serpin family C member 1)
- PRDX5 (peroxiredoxin 5)
- MUC6 (mucin 6, oligomeric mucus/gel-forming (gene/pseudogene))
- PLA2G2A (phospholipase A2 group IIA)
- IL1B (interleukin 1 beta)
- ABCB4 (ATP binding cassette subfamily B member 4)
- CD63 (CD63 molecule)
- CRP (C-reactive protein)
- ELANE (elastase, neutrophil expressed)
- LCAT (lecithin-cholesterol acyltransferase)
- GCG (glucagon)
- EZH2 (enhancer of zeste 2 polycomb repressive complex 2 subunit)
- APOC3 (apolipoprotein C3)
- PIDD1 (p53-induced death domain protein 1)
- CD55 (CD55 molecule (Cromer blood group))
- BECN1 (beclin 1)
- SAA1 (serum amyloid A1)
- CD59 (CD59 molecule (CD59 blood group))
- LEPR (leptin receptor)
- APOLD1 (apolipoprotein L domain containing 1)
- TXN (thioredoxin)
- MUC2 (mucin 2, oligomeric mucus/gel-forming)
